endoplasmic reticulum lumen (GO:0005788)
Mus musculus, miEAA, GO Annotations indirect mature

microRNAs (110):
mmu-miR-362-3p, mmu-miR-381-3p, mmu-miR-148a-3p, mmu-miR-10a-5p, mmu-miR-466a-3p, mmu-miR-3064-3p, mmu-miR-1912-3p, mmu-miR-124-3p, mmu-miR-3103-3p, mmu-miR-1941-3p, mmu-miR-374b-5p, mmu-miR-466l-5p, mmu-miR-467f, mmu-miR-339-5p, mmu-miR-804, mmu-miR-466d-5p, mmu-miR-410-3p, mmu-miR-669i, mmu-miR-669k-3p, mmu-miR-1195, mmu-miR-297b-3p, mmu-miR-455-5p, mmu-miR-297a-5p, mmu-miR-1905, mmu-miR-511-3p,
mmu-miR-9-5p, mmu-miR-1192, mmu-miR-741-3p, mmu-miR-5101, mmu-miR-27a-3p, mmu-miR-495-3p, mmu-miR-466f-5p, mmu-miR-466e-3p, mmu-miR-5135, mmu-miR-17-5p, mmu-miR-875-3p, mmu-miR-466q, mmu-miR-301b-3p, mmu-miR-669a-3-3p, mmu-miR-362-5p, mmu-miR-205-5p, mmu-miR-30a-5p, mmu-miR-760-3p, mmu-miR-24-3p, mmu-miR-369-3p, mmu-miR-466k, mmu-miR-3089-5p, mmu-miR-669c-3p, mmu-miR-98-5p, mmu-miR-343,
mmu-miR-329-3p, mmu-miR-2139, mmu-miR-1199-5p, mmu-miR-206-3p, mmu-miR-1264-3p, mmu-miR-539-5p, mmu-miR-3082-5p, mmu-miR-675-3p, mmu-miR-344e-3p, mmu-miR-712-5p, mmu-miR-139-5p, mmu-miR-181b-5p, mmu-miR-759, mmu-miR-30e-5p, mmu-miR-210-3p, mmu-miR-96-3p, mmu-miR-543-3p, mmu-miR-125b-5p, mmu-miR-669j, mmu-miR-448-3p, mmu-miR-34b-5p, mmu-miR-466f-3p, mmu-miR-340-5p, mmu-miR-10b-5p, mmu-miR-467g,
mmu-miR-26a-5p, mmu-miR-149-5p, mmu-miR-344d-3p, mmu-miR-3102-5p, mmu-miR-16-5p, mmu-let-7d-5p, mmu-miR-146a-5p, mmu-miR-1298-5p, mmu-miR-669o-3p, mmu-miR-3081-3p, mmu-miR-126a-5p, mmu-miR-1948-3p, mmu-miR-758-3p, mmu-miR-501-5p, mmu-miR-669m-3p, mmu-miR-199a-5p, mmu-miR-669a-3p, mmu-miR-452-5p, mmu-miR-30d-5p, mmu-miR-665-3p, mmu-let-7b-5p, mmu-miR-223-3p, mmu-miR-466i-5p, mmu-miR-466f, mmu-miR-132-3p,
mmu-miR-15a-5p, mmu-miR-466n-3p, mmu-miR-425-5p, mmu-miR-706, mmu-miR-7b-5p, mmu-miR-466d-3p, mmu-miR-181a-5p, mmu-miR-669h-3p, mmu-miR-19b-3p, mmu-miR-1a-3p
